# transcription-dependent tethering of rna polymerase ii gene dna at nuclear periphery

Organism: Homo sapiens
Source: Harmonizome dataset GO Biological Process Annotations 2015
Set type: biological process

The chromosome organization process in which the DNA sequence containing a gene transcribed by RNA polymerase II is maintained in a specific location at the nuclear periphery. In S. cerevisiae, this process involves cis-acting DNA sequences such as the TATA box and upstream activating sequence (UAS) elements, trans-acting transcriptional activators, and also the 3'-UTR of the transcript. (Gene Ontology, GO_0000972)

Genes (1):
LDB1

Link: http://amigo.geneontology.org/amigo/term/GO:0000972
